Organism: Candida albicans SC5314
Source: Gene Ontology annotations
Aspect: biological process
Evidence codes: IMP mutant phenotype

Genes annotated directly (1):
- CRZ1 (DNA-binding transcription factor): acts upstream of or within, IMP PMID:37723578

GO term: cellular stress response to acid chemical
Any process that results in a change in state or activity of a cell (in terms of movement, secretion, enzyme production, gene expression, etc.) as a result of a disturbance in cellular homeostasis caused by the chemical structure of the anion portion of a dissociated acid (rather than the acid acting as a proton donor). The acid chemical may be in gaseous, liquid or solid form.
Identifier: GO:0097533
Parent terms: is a stress response to acid chemical; part of cellular response to stress; part of cellular response to acid chemical
